Compounds and their targets, Probes & Drugs
Organism: Homo sapiens
Each line gives the genes, then the name.

CDK5 (biochemical pActivity 8.62); CDK5R1 (biochemical pActivity 8.62); CDK1 (inhibitor) -> AVOTACICLIB
CDK5 (inhibitor; biochemical pActivity 7.08); CDK1 (inhibitor; biochemical pActivity 6.49) -> BIO
CDK6 (biochemical pActivity 7.74); DYRK2 (biochemical pActivity 8.05) -> YK-2-69
CDK6 (cellular pActivity 5.86); CDK4 (cellular pActivity 6.4) -> rib-pom
CDK6 (cellular pActivity 5.94) -> AC-1-112
CDK6 (cellular pActivity 6.57) -> CP-A3
CDK6 (cellular pActivity 6.75) -> YX-2-79
CDK6 (cellular pActivity 6.8); CDK4 (cellular pActivity 6.54) -> PD141964
CDK6 (cellular pActivity 6.84) -> CP-A4
CDK6 (cellular pActivity 6.85); CDK4 (cellular pActivity 6.76) -> BSJ-01-151
CDK6 (cellular pActivity 6.89) -> CP-A2
CDK6 (cellular pActivity 7.06) -> CP-22
CDK6 (cellular pActivity 7.09) -> CP-21
CDK6 (cellular pActivity 7.18); CDK4 (cellular pActivity 7.1) -> BSJ-01-152
CDK6 (cellular pActivity 7.26); CDK4 (cellular pActivity 7.19) -> ALV-07-070-03
CDK6 (cellular pActivity 7.28); CDK4 (cellular pActivity 6.97) -> ALV-07-037-02
CDK6 (cellular pActivity 7.38) -> AC-1-027
CDK6 (cellular pActivity 7.51) -> CP-8
CDK6 (cellular pActivity 7.59); CDK4 (cellular pActivity 6.94) -> PD216377
CDK6 (cellular pActivity 7.59); CDK4 (cellular pActivity 7.25) -> ALV-07-038-01
CDK6 (cellular pActivity 7.59); CDK4 (cellular pActivity 7.26) -> ALV-07-036-01
CDK6 (cellular pActivity 7.62) -> CP-6
CDK6 (cellular pActivity 7.8); CDK4 (cellular pActivity 7.43) -> ALV-07-038-02
CDK6 (cellular pActivity 7.97) -> CP-14
CDK6 (cellular pActivity 8.07) -> CP-A1
CDK6 (cellular pActivity 8.18) -> PD142863
CDK6 (cellular pActivity 8.28) -> CP-13
CDK6 (cellular pActivity 8.29); VHL (cellular pActivity 8.29); CDK4 (cellular pActivity 7.7) -> CST651
CDK6 (cellular pActivity 8.36); CDK4 (cellular pActivity 9.16) -> YX-2-107
CDK6 (cellular pActivity 8.77) -> CP-16
CDK6 (cellular pActivity 8.8) -> CP-15
CDK6 (cellular pActivity 8.96) -> CP-5
CDK6 (covalent; biochemical pActivity 7.72); CDK4 (biochemical pActivity 7.6) -> PD235474
CDK6 (covalent; biochemical pActivity 7.82); CDK12 (biochemical pActivity 6.05); CDK4 (biochemical pActivity 7.64) -> PD235473
CDK6 (degrader; cellular pActivity 7.63); CDK4 (cellular pActivity 7.52) -> CP-10
CDK6 (inhibitor; biochemical pActivity 7.98; cellular pActivity 7.98); CDK4 (inhibitor; biochemical pActivity 7.57; cellular pActivity 7.57) -> BSJ-03-204
CDK6 (inhibitor; biochemical pActivity 8.22); CDK4 (inhibitor; biochemical pActivity 7.96) -> dalpiciclib
CDK7 (biochemical pActivity 5.16); CHEK1 (biochemical pActivity 7.35) -> PD084512
CDK7 (biochemical pActivity 6.51); CHEK1 (biochemical pActivity 9.6) -> PD085294
CDK7 (biochemical pActivity 6.71) -> THZ1-R
